Organism: Homo sapiens
Source: Gene Ontology annotations
Aspect: biological process
Evidence codes: IEA electronic annotation; ISS sequence or structural similarity

Genes annotated directly (3):
- TBX1 (T-box transcription factor 1): involved in, ISS
- MYL11 (myosin light chain 11): involved in, ISS
- SHOX2 (SHOX homeobox 2): involved in, IEA

Further genes annotated to more specific terms (54):
TGFB1 NOG MYLK2 COL3A1 PROX1 ENG TGFBR1 MIR143 EFEMP2 ISL1 MYBPC3 MIR145 POU4F1 ACTC1 TGFB2 TCAP TNNI3 MIR195 FOXH1 FGFR2 BMPR1A S1PR1 MYL2 PKP2 ZFPM2
SMAD4 NKX2-5 TGFBR3 BMP2 EDNRA FKBP1A NRG1 ANKRD1 NOTCH1 RBPJ HAND1 RYR2 MYH7 MYH6 DLL4 MYL3 TNNC1 DSP TBX20 TNNT2 SMAD7 BMP10 HEY2 TTN MED1
TPM1 LRP2 ZFPM1 MYLK

GO term: muscle tissue morphogenesis
The process in which the anatomical structures of muscle tissue are generated and organized. Muscle tissue consists of a set of cells that are part of an organ and carry out a contractive function.
Identifier: GO:0060415
Parent terms: is a tissue morphogenesis; part of muscle organ morphogenesis
Child terms with annotated genes: muscular septum morphogenesis (2); cardiac muscle tissue morphogenesis (48); aorta smooth muscle tissue morphogenesis (6)
